Phenotype: small molars
Species: Mus musculus
Database: Mouse Genome Informatics, Mammalian Phenotype annotations of single-gene genotypes
Description: reduced size of the most posterior teeth located on either side of the jaw, and characterized by a large crown and broad chewing surface
Identifier: MP:0006402
Parent terms: is a abnormal molar morphology; is a microdontia

Genes whose perturbation gives this phenotype (12):
- Bcl11b (B cell leukemia/lymphoma 11B): Bcl11b<tm1.2Leid>/Bcl11b<tm1.2Leid> PMID:19251658
- Ctnnb1 (catenin beta 1): Ctnnb1<tm1(Nfkbia)Rsu>/Ctnnb1<+> PMID:11585809
- Eda (ectodysplasin-A): Eda<Ta>/Y PMID:5959976
- Edar (ectodysplasin-A receptor): Edar<dl>/Edar<dl> PMID:5361555; Edar<Dl-slk>/Edar<+> PMID:270322; Edar<Dl-slk>/Edar<Dl-slk> PMID:544312
- Edaradd (EDAR associated via death domain): Edaradd<cr>/Edaradd<cr> PMID:5893447
- Fam20a (FAM20A, golgi associated secretory pathway pseudokinase): Fam20a<tm1Lex>/Fam20a<tm1Lex> PMID:22732358
- Fam20c (FAM20C, golgi associated secretory pathway kinase): Fam20c<tm1Lex>/Fam20c<tm1Lex> PMID:22732358
- Fgf10 (fibroblast growth factor 10): Fgf10<tm1Ska>/Fgf10<tm1Ska> PMID:11062007
- Lrp6 (low density lipoprotein receptor-related protein 6): Lrp6<Cd>/Lrp6<Cd> PMID:5893447
- Nectin1 (nectin cell adhesion molecule 1): Nectin1<tm1Ytk>/Nectin1<tm1Ytk> PMID:21038445
- Runx2 (runt related transcription factor 2): Runx2<tm1Mjo>/Runx2<tm1Mjo> PMID:10357935
- Wnt10a (WNT family member 10A): Wnt10a<tm1.1(KOMP)Vlcg>/Wnt10a<tm1.1(KOMP)Vlcg> PMID:25629078; Wnt10a<tm1.1Smr>/Wnt10a<tm1.1Smr> PMID:28589954
